recombinase activator activity (GO:0120230)
Homo sapiens, miEAA, GO Annotations indirect mature

microRNAs (4):
hsa-miR-192-5p, hsa-miR-193b-3p, hsa-miR-215-5p, hsa-miR-484
